Organism: Schizosaccharomyces pombe
Source: PomBase single-locus phenotype annotations

Genes whose perturbation gives this phenotype (1):
- phx1 (DNA-binding transcription factor, stationary phase-specific Phx1): phx1delta (deletion, Substance quantification) PMID:25102102

Phenotype: increased oxygen consumption during stationary phase
A cellular process phenotype in which the amount of oxygen consumed by cells in a given time is higher than in wild type when the population in which the cells are found is in stationary phase.
Identifier: FYPO:0004901
Synonyms: increased oxygen consumption in stationary phase
Parent terms: is a cellular metabolism phenotype
